congenital insensitivity to pain with anhidrosis
Rattus norvegicus, Alliance of Genome Resources disease annotations

A hereditary sensory and autonomic neuropathy characterized by insensitivity to pain and anhidrosis that has material basis in homozygous or compound heterozygous mutation in the NTRK1 gene on chromosome 1q23.

Identifier: DOID:0070146
Synonyms: CIPA; congenital pain insensitivity with anhidrosis; congenital sensory neuropathy with anhidrosis; familial dysautonomia type II; hereditary sensory and autonomic neuropathy 4; hereditary sensory and autonomic neuropathy IV
Parent terms: is a hereditary sensory and autonomic neuropathy; is a autosomal recessive disease; is a anhidrosis; is a Congenital Pain Insensitivity
Evidence codes: IEA electronic annotation

Associated genes (1):
- Ntrk1 (neurotrophic receptor tyrosine kinase 1): implicated via orthology, IEA based on NTRK1 (Hsa), Ntrk1 (Mmu)
